# atypical hemolytic-uremic syndrome

Organism: Rattus norvegicus
Source: Rat Genome Database disease ontology annotations
Evidence codes: IMP mutant phenotype; ISO sequence orthology; ISS sequence or structural similarity

A complement deficiency that is characterized by mechanical hemolytic anemia, thrombocytopenia, and renal dysfunction.

Genes annotated directly (22):
- Adamts13 (ADAM metallopeptidase with thrombospondin type 1 motif, 13): ISO PMID:12640381; ISO from ClinVar PMID:19880749
- Baat (bile acid CoA:amino acid N-acyltransferase): ISO from ClinVar PMID:17182750
- C2 (complement C2): ISO from ClinVar PMID:1577763
- C3 (complement C3): ISO from CTD; ISO from OMIM; ISO from ClinVar PMID:11034390; 4 more
- C3ar1 (complement C3a receptor 1): ISO from ClinVar
- Cd46 (CD46 molecule): ISO from ClinVar PMID:10528197; ISO from ClinVar PMID:10751138; ISO from ClinVar PMID:11414356; 5 more | severity, ISO PMID:20595690 | susceptibility, ISO from OMIM
- Cfb (complement factor B): ISO from ClinVar PMID:15661753; ISO from ClinVar PMID:1577763; ISO from ClinVar PMID:16518403; 4 more | susceptibility, ISO from OMIM
- Cfh (complement factor H): IMP PMID:17517971; ISO from OMIM; ISO from ClinVar PMID:10206995; 9 more
- Cfhr1 (complement factor H-related 1): ISO from CTD; ISO from OMIM; ISO from ClinVar PMID:16998489; 2 more
- Cfi (complement factor I): ISO from CTD; ISO from ClinVar PMID:15173250; ISO PMID:15173250; 1 more | susceptibility, ISO from OMIM
- Col4a3 (collagen type IV alpha 3 chain): ISO from ClinVar PMID:24033266
- Col4a4 (collagen type IV alpha 4 chain): ISO from ClinVar PMID:12631110
- Col4a5 (collagen type IV alpha 5 chain): ISO from ClinVar PMID:11462238
- Dgke (diacylglycerol kinase epsilon): ISO from ClinVar PMID:23274426; ISO from CTD PMID:23542698
- Lamb2 (laminin subunit beta 2): ISO from ClinVar PMID:25741868
- Mmachc (metabolism of cobalamin associated C): ISO from ClinVar PMID:16311595
- Myh9 (myosin, heavy chain 9): ISO from ClinVar PMID:24033266
- Nphp4 (nephrocystin 4): ISO from ClinVar PMID:25741868
- Pla2r1 (phospholipase A2 receptor 1): ISO from ClinVar PMID:25741868
- Smarcal1 (SNF2 related chromatin remodeling annealing helicase 1): ISO from ClinVar
- Thbd (thrombomodulin): ISO from ClinVar PMID:10102456; ISO from ClinVar PMID:10460600; ISO from ClinVar PMID:10627464; 2 more | severity, ISO PMID:20595690 | susceptibility, ISO from OMIM
- Tmem67 (transmembrane protein 67): ISO from ClinVar PMID:25741868

Shown not to apply (1):
- Thbd : no association, ISO PMID:19625716

Further genes annotated to more specific terms (1):
- C1galt1c1 (C1GALT1-specific chaperone 1)

Identifier: DOID:0080301
Synonyms: atypical hemolytic-uremic syndromes; FAMILIAL ATYPICAL HEMOLYTIC-UREMIC SYNDROME; Nonenteropathic HUS; Non Shiga Like Toxin Associated HUS; Non Stx Hus
Parent terms: is a hemolytic-uremic syndrome; is a complement deficiency
Child terms with annotated genes: HEMOLYTIC UREMIC SYNDROME, ATYPICAL, 8, WITH RHIZOMELIC SHORT STATURE (1)
